edaradd
Homo sapiens, Harmonizome dataset GeneRIF Biological Term Annotations

EDAR-associated death domain. This gene was identified by its association with ectodermal dysplasia, a genetic disorder characterized by defective development of hair, teeth, and eccrine sweat glands. The protein encoded by this gene is a death domain-containing protein, and is found to interact with EDAR, a death domain receptor known to be required for the development of hair, teeth and other ectodermal derivatives. This protein and EDAR are coexpressed in epithelial cells during the formation of hair follicles and teeth. Through its interaction with EDAR, this protein acts as an adaptor, and links the receptor to downstream signaling pathways. Two alternatively spliced transcript variants of this gene encoding distinct isoforms have been reported. [provided by RefSeq, Jul 2008] (NCBI Entrez Gene Database, 128178)

Set type: biological term
Association: gene-biological term associations from literature-supported statements describing functions of genes
Measurement: association by literature curation

Genes (4):
PAX9, EDARADD, AXIN2, MSX1
